Human Exc L2 LAMP5 KCNG3
Homo sapiens, Enrichr library Allen Brain Atlas 10x scRNA 2021

Set type: marker genes of a cell type
Resource: https://portal.brain-map.org/

Up-regulated or higher (66):
AP1G2 RPL7 KIAA2012 AKAP5 LOC105377943 CDK9 CYP46A1 ITPRID2 LOC105373439 RPLP1 TOMM7 RPL23A TUB EML1 LMF1 ICAM5 RPL31 BEGAIN RNF2 PPARG MALT1 RPS27A RPL37A LOC101927668 RPS24
RPL26 FGFR1OP2 PTCH1 ZNF469 LRRN1 FAAH WDFY2 PNCK RPL21P28 ZNF831 NUP93 HS6ST1 P2RX7 SLC37A1 EEF1DP3 KCNIP2 ERO1A USP32P1 LZTS3 FAU SLC60A1 RPS12 RPS23 RPL34 MIR646HG
MLLT6 PSRC1 RPL24 RPL41 LOC105375159 PITPNM2 HYDIN RPL30 PFDN5 IPO5 IQSEC2 ACAP3 CAMKK1 LOC105375677 RPS6KA5 LAMB1

Down-regulated or lower (49):
ARHGAP5, ASTN2, ATP1A3, BACH2, BCAT1, CALY, CNIH1, DIP2A, EEFSEC, ENTPD1-AS1, FHIT, FOXN3, GPR155, HSD17B12, INPP5F, KCNQ1OT1, KLF12, MAGED1, MARCHF1, MFN1, MGAT4C, MT-ATP6, MT-CYB, MT-ND4, MTSS1,
MXI1, NAALAD2, NEK1, OSBPL9, PDE10A, PIP5K1B, PTPRJ, RAB3C, RANBP17, RASGRF1, RNF24, SAMD4A, SENP7, SGCZ, SLC35F1, SLC38A1, SLC44A5, SLC8A3, SORCS3, UPF3A, WWOX, ZEB1, ZNF33B, ZNF385B
